Organism: Sus scrofa
Source: Gene Ontology annotations
Aspect: biological process
Evidence codes: IBA biological aspect of ancestor; IEA electronic annotation; ISS sequence or structural similarity; TAS traceable author statement

Genes annotated directly (4):
- AHDC1 (AT-hook DNA binding motif containing 1): involved in, IEA
- CRB2 (crumbs cell polarity complex component 2): involved in, ISS; IEA
- SNAI1 (snail family transcriptional repressor 1): involved in, IEA
- TGFB2 (transforming growth factor beta 2): involved in, TAS PMID:8133057

Genes annotated directly: involved in, IBA (5):
EOMES MESP1 MESP2 MSGN1 TBX19

Further genes annotated to more specific terms (11):
FOXC1 HMGA2 HOXA11 ITGA2 ITGA3 ITGA8 ITGB1 ITGB3 KDM6B SIX2 TAF10

GO term: mesoderm formation
The process that gives rise to the mesoderm. This process pertains to the initial formation of the structure from unspecified parts.
Identifier: GO:0001707
Parent terms: is a formation of primary germ layer; part of mesoderm morphogenesis
Child terms with annotated genes: mesodermal cell differentiation (10); paraxial mesoderm formation (1); lateral mesoderm formation (1)
